ZNF850 (zinc finger protein 850)
Homo sapiens, ChEA3 tissue library, lung

Content: genes co-expressed with the factor in samples of this tissue

Co-expressed genes (300):
ZNF713, ZNF793, CA5A, ZBTB8B, ZNF8, NIBAN3, RPS6KA5, FRRS1L, ZNF788P, MGAT4C, ZNF556, XKR4, HINFP, FAM221A, ZNF506, SLC35E3, ABRAXAS1, CCDC122, CFAP92, GEMIN6, ACBD7, RP11-307A17.2, KIR3DX1, NANOG, LRRC57,
PEX26, ZNF891, C15orf40, MCF2L2, METTL21A, HAMP, CHST12, C5AR2, ZNF562, C4orf36, RP11-111M22.2, ZNF519, ZNF99, TRPM3, KCNB1, MTO1, RP11-10O17.1, RP5-1000K24.2, CYB5R5, SLC9A4, HYKK, C12orf60, ZNF670-ZNF695, ZNF667, MYO15A,
ZNF844, ADCY2, CCDC30, ACOT11, GABPB2, TRIM73, DISP2, TBC1D32, SFXN2, XPNPEP3, ZNF383, CCDC90B, MTRFR, L2HGDH, RP11-192H23.4, LYRM7, ZKSCAN3, TCF23, ZNF445, ALG11, ZNF225, MED9, CATSPERG, CEP43, INO80C,
PCDHA4, ZNF273, SPP2, ZNF200, XKR9, DPY19L2P2, HERC2P8, RGMA, HERC2P5, ACSM2B, RP11-308D16.2, GYG2P1, ASB3, LRRTM4, AL023806.1, AC008565.1, GOLGA8R, RP1L1, ZNF665, CRYBB2P1, KLHL33, ANKLE1, EYS, LDHAL6CP, RDH16,
RAD51D, TSSC2, HELB, GSG1, TAF8, PDE6A, PGM5P2, FGF13, NPFFR1, GADL1, GPALPP1, AC008132.13, TMEM182, RP11-153M7.3, TCEANC2, C2orf92, CSMD3, HTN1, ASB18, UNC80, REXO1L1P, KIAA2012, ZC3H11D, CCDC125, ZNF527,
GNRHR2, MYLK3, WTIP, PKD1L2, PLEKHD1, C2CD3, RP1-76C18.1, GLIPR1L2, SRD5A1, CYSLTR1, KIF6, OPA3, TMEM212, TYRO3, RP11-74M13.4, RP11-331G2.6, ZNF766, ZNF426, OR4A14P, UTS2B, EFCAB3, MAB21L3, ZNF493, ZNF568, SPC25,
GALR1, ORC4, CHRNA7, SERPINA10, ZNF829, PDE12, RP11-536C10.3, TTC7B, CTC-281F24.3, GFOD2, ATP6V0A2, ADAMTSL3, SULT1B1, LCLAT1, GABRG3, UNC13C, KIAA1328, POTEC, UGT8, FAM228B, LINC02898, SLC2A5, CT476828.20, RILPL2, CFAP69,
RASEF, PACRGL, TBC1D8B, ZNF382, C2orf81, ZNF471, AC008072.1, OPRM1, ZNF785, CES3, TOGARAM2, KCNG4, BLOC1S6, ZSCAN30, ACSL6, MMS22L, CFAP54, MROH7, SHC4, C4BPB, TMEM45A, GTF2IP13, TCAF2, MIPOL1, ATP10B,
CLN3, RILPL1, OPHN1, BBS5, ACSM2A, GRIN2B, SHISA9, TSLIG3C, CNKSR3, NEGR1, OR7E94P, A1BG, TCTN1, KPNA5, CCDC169, ARL10, RP11-402K9.1, STK33, CYB5R4, CYP3A5, PPP5D1P, RNFT2, PAAF1, CACNG8, INTU,
WDPCP, SPINK9, NOS1, METTL2B, NXNL2, SLC52A1, PARP15, NMNAT1, ATP9B, IRGQ, FTO, SLCO1A2, CHST6, IGFL4, CECR7, IGHVII-30-43, EPPIN, ZNF470, SSTR2, CYP27C1, RP11-432M8.5, KCNK6, ERVW-1, DUX4L19, RP11-526A4.1,
CT476828.21, CT476828.5, RASGRP3, CCDC150, MYORG, DRAXIN, SKINT1L, ZNF431, FAM47E, FSIP2, ZNF765, CLN5, CYP46A1, ORAI2, FAM241A, ZNF37BP, DUX4L26, GOLGA8F, DHODH, APOL4, CYB561A3, TRUB2, EFCAB11, SLC22A25, ZBTB8A,
ASPA, AL136097.1, FOXD4L5, MORN3, FAM153B, ZNF585B, POTEI, HTN3, RPAP2, MYT1L, FERRY3, KCNV1, CDH8, USP17L11, AP002962.1, REDIC1, ORC6, SYT5, SLC38A9, STK3, TTL, FAM227A, RBM28, SPATA6L, C3orf70
